homeostatic process
Mus musculus, Gene Ontology annotations

Any biological process involved in the maintenance of an internal steady state. Homeostasis allows cells and organisms to maintain stable internal conditions despite varying external conditions.

Identifier: GO:0042592
Synonyms: homeostasis
Parent terms: is a biological_process
Child terms with annotated genes: B cell homeostatic proliferation (2); cellular homeostasis (751); multicellular organismal-level homeostasis (843); chemical homeostasis (1052)
Aspect: biological process
Further genes annotated only to more specific terms: 1750
Evidence codes: IEA electronic annotation; IMP mutant phenotype; ISO sequence orthology

Genes annotated directly (9):
- Appl2 (adaptor protein, phosphotyrosine interaction, PH domain and leucine zipper containing 2): involved in, IEA
- Atp6v1a (ATPase, H+ transporting, lysosomal V1 subunit A): involved in, IEA
- Drd2 (dopamine receptor D2): involved in, IEA
- Mpv17 (MpV17 mitochondrial inner membrane protein): involved in, ISO
- Smad1 (SMAD family member 1): acts upstream of or within, IMP PMID:15198985
- Wnt7b (WNT family member 7B): acts upstream of or within, IMP PMID:18367557
- Arid2 (AT-rich interaction domain 2): acts upstream of or within, IMP PMID:25299188
- Rpl13a (ribosomal protein L13A): acts upstream of or within, IMP PMID:23460747
- Slitrk1 (SLIT and NTRK-like family, member 1): acts upstream of or within, IMP PMID:18794888
